MP_ABNORMAL_DORSAL_STRIATUM_MORPHOLOGY
Mus musculus, MSigDB 2026.2.Mm, Mammalian Phenotype Ontology

any structural anomaly of the regions of the caudate nucleus and the putamen that lie dorsal to the anterior commissure

Exact source: MP:0004102

Members (17):
- Cep55 (centrosomal protein 55)
- Hsf1 (heat shock factor 1)
- Htt (huntingtin)
- Ireb2 (iron responsive element binding protein 2)
- Jakmip1 (janus kinase and microtubule interacting protein 1)
- Lhx8 (LIM homeobox protein 8)
- Lrrk2 (leucine-rich repeat kinase 2)
- Lynx1 (Ly6/neurotoxin 1)
- Nr2f1 (nuclear receptor subfamily 2, group F, member 1)
- Pitx3 (paired-like homeodomain transcription factor 3)
- Ppm1l (protein phosphatase 1 (formerly 2C)-like)
- Ppp4c (protein phosphatase 4, catalytic subunit)
- Tor1a (torsin family 1, member A (torsin A))
- Trim67 (tripartite motif-containing 67)
- Vangl2 (VANGL planar cell polarity 2)
- Zfp503 (zinc finger protein 503)
- Zfp597 (zinc finger protein 597)
